# Familial Multiple Trichoepitheliomata

Organism: Homo sapiens
Source: Harmonizome dataset DisGeNET Gene-Disease Associations
Set type: disease
Association: gene-disease associations curated from genetic association studies
Measurement: genetic association by data aggregation from genome-wide association and other genetic association studies

Genes (277):
CPOX, EPC1, NOC2L, RNF19A, HGD, EIF4A2, IL18RAP, HLA-C, TIMP1, GHRL, IDO1, RBM3, RPS6KB1, AKAP12, DUSP6, DKK1, GPX2, GSTT2, PIK3CG, RFC3, GLI1, MAPK8, RAP1A, EGF, IL18,
MMP3, ESR1, HNF4A, TFF1, FOXF1, TERT, AGT, TMT1B, KLK7, CD34, PPIE, MAPK14, LCE1E, SERPINF1, FABP12, PARP1, JUN, CA2, SLC22A3, HOMER2, CYP17A1, GDF7, RABGEF1, LEP, SLC67A1,
PKP1, WWOX, MRPL28, POLDIP2, SF3B6, TERF2IP, LGALS9, SRR, GSN, EPCAM, CD274, TNF, HSPB1, TXNIP, STAT3, EIF4G1, MELK, MUS81, SAFB, BCL2, OLFM4, PGR, ITK, WNT3A, CYLD,
TIMP3, MPG, ERCC4, EPHB2, SPRING1, PRKDC, ELMO1, IL23R, KLF4, CTHRC1, IL1A, UHRF1, PTEN, ADIPOQ, MPO, CCND1, COL1A1, MUC6, ATM, CA12, AR, FGFR2, MCL1, AKT1, MSR1,
RUNX1, APEX1, FKBP4, EIF1, CXCL8, COX5A, MET, INSIG2, CDK4, COL11A2, SERPINB3, ADAM10, TAC1, IGFBP3, SMAD4, MEGF8, ADAM12, ARID1A, CA9, AKR1B10, BMP4, GPBAR1, EPC2, CASP3, GJC2,
ALDH1A2, FABP1, SLC10A2, TBX5, IGF2, IGF1R, RNF128, WIF1, PIK3CA, VEGFA, SMO, LTA, TLR4, PIK3CD, DMD, SUB1, SMUG1, STK11, MMP1, SLC52A3, CTNNB1, CTSB, C9, RIN2, VSIR,
EPS8L3, PTPRC, ERCC1, COX8A, COMMD3-BMI1, SOX4, CDKN2B, PLCE1, IL6, BMI1, CASP7, FGFR3, GSTP1, CRNKL1, GRAP2, ENG, BRCA2, SLC35A2, SERPINB4, MLH1, ERBB3, CD80, IGF1, BARX1, CDX2,
MGMT, BECN1, OMA1, ANXA1, TNFRSF12A, HSPB2, CDH1, FABP6, EGFR, FOXR2, ERCC2, PECAM1, AHR, LAMTOR2, FHIT, HSPA4, PIK3CB, MSI1, FBLN1, MTDH, IGFBP2, AIMP2, IL17A, MTOR, RPP14,
HSP90B1, EMX2, CRK, SEC14L3, ELANE, DAD1, MCM5, CCN1, VTA1, PPARG, VDR, ESR2, CDK6, PTGS2, S100A9, CLDN2, CX3CR1, NELL1, PTGS1, SOX2, CDKN2A, RAP1GAP, RUNX3, FUT4, ATN1,
IL1B, INHBA, IFNG, TP53, CAMK2G, HLA-B, MT-CO2, MAPK1, TAP2, FKBP5, GAB2, CDK9, TRIM31, CTSE, MTHFR, MAP1LC3B, XIAP, CDH13, E2F3, AXL, GHR, BRCA1, ERBB2, ADAM9, NXT1,
BNC2, MYC, SOX9, APOB, XRCC1, SPP1, TNNT1, EIF4E, RNF141, CDK2AP2, CD55, RRAD, RORC, C6orf120, HMGA2, RAC1, JMJD1C, MAGEA6, MDM2, AHSA1, MSH2, CCKBR, MT-CO1, HSPB3, BTG3,
APC, MYO9B

Link: https://www.disgenet.org/browser/0/1/0/C1275122
